GOBP_RNA_METHYLATION
Homo sapiens, MSigDB 2026.2.Hs, GO biological process

RNA methylation

Exact source: GO:0001510

Members (84):
AKT1, ALKBH8, BCDIN3D, BUD23, DALRD3, DIMT1, EMG1, FBL, FBLL1, FDXACB1, FTSJ1, FTSJ3, GTPBP3, HENMT1, HSD17B10, LARP7, LCMT2, LSM10, LSM11, MEPCE, METTL1, METTL14, METTL15, METTL15P1, METTL2A,
METTL2B, METTL3, METTL5, METTL6, METTL8, MRM1, MRM2, MRM3, NOP2, NOP56, NOP58, NSUN2, NSUN3, NSUN4, NSUN5, NSUN6, RAMAC, RAMACL, RBM15, RBM15B, RNMT, SARS1, SNRPB, SNRPD1, SNRPD2,
SNRPD3, SNRPE, SNRPF, SNRPG, SNU13, SPOUT1, TARBP1, TFB1M, TFB2M, TGS1, THADA, THUMPD2, THUMPD3, TRDMT1, TRMO, TRMT1, TRMT10A, TRMT10B, TRMT10C, TRMT11, TRMT112, TRMT13, TRMT1L, TRMT44, TRMT5,
TRMT6, TRMT61A, TRMT61B, TRMT9B, TYW2, TYW3, WDR4, WDR6, ZCCHC4
